GO term: heme oxygenase (decyclizing) activity
Species: Sus scrofa
Database: Gene Ontology annotations
Description: Catalysis of the reaction: heme b + 3 O2 + 3 reduced [NADPH-hemoprotein reductase] = biliverdin + CO + Fe2+ + H+ + 3 H2O + 3 oxidized [NADPH-hemoprotein reductase].
Identifier: GO:0004392
Synonyms: haem oxygenase (decyclizing) activity
Parent terms: is a oxidoreductase activity, acting on paired donors, with incorporation or reduction of molecular oxygen, reduced flavin or flavoprotein as one donor, and incorporation of one atom of oxygen
Aspect: molecular function
Evidence codes: IBA biological aspect of ancestor; IDA direct assay; IEA electronic annotation; ISS sequence or structural similarity

Genes annotated directly (2):
- HMOX1 (heme oxygenase 1): enables, IDA PMID:96115; IEA; IBA; ISS
- HMOX2 (heme oxygenase 2): enables, IEA; IBA
